# NSC33004

Organism: Homo sapiens
Source: Probes & Drugs

Targets (12):
- ALDH1A1 (aldehyde dehydrogenase 1 family member A1): biochemical pActivity 4.5
- GAA (alpha glucosidase): biochemical pActivity 4.55
- GLA (galactosidase alpha): biochemical pActivity 4.4
- GUSB (glucuronidase beta): biochemical pActivity 5.05
- KDM4E (lysine demethylase 4E): biochemical pActivity 4.6
- LMNA (lamin A/C): biochemical pActivity 7.35
- MAPT (microtubule associated protein tau): biochemical pActivity 4.95
- NPC1 (NPC intracellular cholesterol transporter 1): biochemical pActivity 5.55
- PHKA2 (phosphorylase kinase regulatory subunit alpha 2): biochemical pActivity 4.8
- PPO2: biochemical pActivity 5.94
- RAB9A (RAB9A, member RAS oncogene family): biochemical pActivity 5.55
- RORC (RAR related orphan receptor C): biochemical pActivity 4.7
